Structure: E
Species: Caenorhabditis elegans
Database: Alliance of Genome Resources curated wild-type expression
Description: Embryonic founder cell
Identifier: WBbt:0004804
Parent terms: is a E lineage cell; is a embryonic cell

Genes expressed here (34):
- apx-1 (Anterior pharynx in excess protein 1;Delta-like protein;EGF-like domain-containing protein): (Nematoda Life Stage, RNA in situ) PMID:8674418
- end-1 (GATA-type domain-containing protein): (Nematoda Life Stage, in situ reporter) PMID:15737937; (Nematoda Life Stage, RNA in situ) PMID:9353257
- end-3 (GATA-type domain-containing protein): (Nematoda Life Stage, RNA in situ) PMID:15979606; (Nematoda Life Stage, in situ reporter) PMID:15737937
- F53H8.3 (Major facilitator superfamily (MFS) profile domain-containing protein): (Nematoda Life Stage, in situ reporter) PMID:11997343
- ftt-2 (14-3-3 domain-containing protein;14-3-3-like protein 2): (Nematoda Life Stage, RNA in situ) PMID:9171285
- gid-2 (RING-Gid-type domain-containing protein): (Nematoda Life Stage, in situ reporter) PMID:15737937
- gld-1 (Female germline-specific tumor suppressor gld-1): (Nematoda Life Stage, immunohistochemistry) PMID:8948583; (Nematoda Life Stage, RNA in situ) PMID:8948583
- hlh-28 (BHLH domain-containing protein): (Nematoda Life Stage, in situ reporter) PMID:15737937
- hlh-29 (BHLH domain-containing protein): (Nematoda Life Stage, in situ reporter) PMID:15737937
- inx-3 (Innexin-3): (Nematoda Life Stage, immunohistochemistry) PMID:12679112
- lit-1 (Serine/threonine kinase NLK): (Nematoda Life Stage, in situ reporter) PMID:15066285
- med-1 (GATA-type domain-containing protein): (Nematoda Life Stage, RNA in situ) PMID:16979152; (Nematoda Life Stage, in situ reporter) PMID:11463373
- med-2 (GATA-type domain-containing protein): (Nematoda Life Stage, RNA in situ) PMID:16979152
- mes-1 (Protein mes-1): (Nematoda Life Stage, immunohistochemistry) PMID:11003841
- mes-3 (Polycomb protein mes-3): (Nematoda Life Stage, immunohistochemistry) PMID:11729149
- mrg-1 (Mortality factor related protein 1): (Nematoda Life Stage, immunohistochemistry) PMID:17215300
- nhr-2 (Nuclear hormone receptor family member nhr-2): (Nematoda Life Stage, immunohistochemistry) PMID:9133437
- nit-1 (CN hydrolase domain-containing protein): (Nematoda Life Stage, in situ reporter) PMID:15581881
- pal-1 (Homeobox protein pal-1): (Nematoda Life Stage, immunohistochemistry) PMID:8861906
- plp-1 (Transcriptional activator plp-1): (Nematoda Life Stage, immunohistochemistry) PMID:19084000
- scc-1 (Sister chromatid cohesion protein 1): (Nematoda Life Stage, immunohistochemistry) PMID:12808038
- sdz-1 (Skn-1 dependent zygotic transcript 1 protein): (Nematoda Life Stage, in situ reporter) PMID:15581881
- sdz-23 (EGF-like domain-containing protein): (Nematoda Life Stage, in situ reporter) PMID:15737937; (Nematoda Life Stage, in situ reporter) PMID:15581881; 1 more
- sdz-26 (SKN-1 Dependent Zygotic transcript): (Nematoda Life Stage, in situ reporter) PMID:15581881; (Nematoda Life Stage, in situ reporter) PMID:16112103
- sdz-31 (SKN-1 Dependent Zygotic transcript): (Nematoda Life Stage, in situ reporter) PMID:15581881; (Nematoda Life Stage, in situ reporter) PMID:15737937
- sdz-33 (F-box associated domain-containing protein sdz-33): (Nematoda Life Stage, in situ reporter) PMID:15581881
- sdz-36 (SKN-1 Dependent Zygotic transcript): (Nematoda Life Stage, in situ reporter) PMID:15581881
- sdz-4 (F-box domain-containing protein): (Nematoda Life Stage, in situ reporter) PMID:15581881
- sem-2 (Transcription factor sem-2): (Nematoda Life Stage, in situ reporter) PMID:15737937
- skn-1 (BZIP domain-containing protein;Protein skinhead-1): (Nematoda Life Stage, immunohistochemistry) PMID:8348611
- sun-1 (Sun domain-containing protein 1): (Nematoda Life Stage, immunohistochemistry) PMID:15100407
- tbx-9 (T-box transcription factor tbx-9): (Nematoda Life Stage, RNA in situ) PMID:15066124
- wee-1.1 (Membrane-associated tyrosine- and threonine-specific cdc2-inhibitory kinase wee-1.1): (Nematoda Life Stage, RNA in situ) PMID:10209262; (Nematoda Life Stage, in situ reporter) PMID:15737937
- wrm-1 (Armadillo repeat-containing protein wrm-1): (Nematoda Life Stage, in situ reporter) PMID:16077004
